Depressive Disorder
Homo sapiens, Enrichr library PhenGenI Association 2021

Set type: genes mapped to variants associated with a trait
Resource: https://www.ncbi.nlm.nih.gov/gap/phegeni

Genes (509):
RPS16P2, ATP6V1B2, HNRNPKP3, ZHX3, SFMBT2, PALS2, DNAH17-AS1, DSCAM, FSTL4, UPP2, AJAP1, RPL8P4, RPL11P2, AKAP8P1, RORC, SLC26A9, RPL23P11, STT3A, RASSF10, SPANXN4, PARP15, FOXN2, MAP1LC3P, DSEL, ADAM20P3,
TRIM77, TCF15, BICRA, ERRFI1, SOD3, RPL31P12, ADAMTS6, DMRT1, RPS29P28, ADRA1B, BRINP3, STMN2, ZMIZ1, ANK3, HSPD1P6, SCN3B, MTCL1P1, GRIP1, NDC1, KCTD12, RPS7P13, PHACTR1, CSMD1, TRG-GCC4-1, ENOX1,
RFESD, LINC02901, FTLP15, HSPE1P20, DKK3, TCF4, CCNH, TIMM17BP1, CACNB2, IGBP1P5, GAPDHP71, RPS9P4, GRIN2A, HSP90AA4P, GPRIN3, MTCO3P1, MTMR12, RPL31P39, IBTKP1, ATP6V0E1P3, PPP3CA-DT, LINC00382, CYP2C115P, VCAN, RPLP2P3,
CYP2C9, DDX21, GNAI3, IL20RB, PARD3, RNA5SP142, FNIP2, CYMP, DMD, KSR2, SLC4A8, SNED1, NTRK3, SMUG1P1, SNORC, C1D, PCARE, NRG1, RPL9P23, PPIAP24, PPP2R2B, NAV3, KCTD15, UBTFL2, RGS10,
MKLN1, PM20D1, RPL21P71, SRXN1, SPATA33, KCTD9P6, PURPL, BRD7P6, MATN1, COX6CP4, PALB2, RNF24, HLA-DMA, RASGRP1, LOC102724001, WBP2NL, CSMD2, RPL21P50, LINC01257, RPL21P80, CUL3, CCBE1, RORA, ADAMTS16, AGPAT4,
HSPA8P8, PRPF3, TENM4, EPB41L4A, RPL23P3, LINC00578, ELF2P2, LYSMD4, TRPM3, REPS1, PPP4R3A, CTTNBP2, CWC22, IGFBP3, COLEC12, RPL26P5, DDX50, PCLO, CBX4, PDZD2, HSPA8P5, BMP2, LOC101929475, LOC101928937, RNA5SP404,
ACVR1, ERVMER34-1, RNA5SP87, EMP1, COX5BP1, SLFN14, RIPK2, OFCC1, TAF1B, NDFIP2, BAZ1A, TMEM161B, ESRRG, RARRES2, GLULP6, RNU4ATAC2P, MUCL3, TSKS, DNM1P46, AKTIP, FCGR2A, KIF26B, FBXW7, CYP2D6, PARVA,
MIR4417, PALMD, ARF4P4, NSG2, LINC01592, RPL10AP3, ARHGEF37, DYNLRB2, RASGRP3, RAB4A, LETR1, SLC24A3, PLIN3, RPS15AP14, ANXA1, BANK1, LINC00290, KMT2A, ARAP3, ACAA2, NUDT12, MIR3974, SCN8A, ARFGEF2, CNTN5,
ASS1P11, TIGAR, SLC35F2, LINC01122, NEURL1, RNA5SP169, ETAA1, LOC102723722, CPM, BPNT2, LINGO2, FAT4, KCNH5, LOC643542, RBMS3-AS2, NEUROD6, RPL23AP59, ENPP6, MRPL14, C3orf70, PIEZO2, NLGN1, MICAL2, KIF21B, RPL29P16,
HLA-DMB, NPAS3, TNC, ADAMTS2, CORO1B, ANKRD27, MTERF4, CACNA1C, EEF1A1P14, SEMA3C, STOX2, SHC4, MIR137HG, TMCC1P1, MIR1289-2, PTPRD, CUX1, RPS4XP20, RPL7AP32, DPP10, TOGARAM2, KIF5C, GRM7, ITGA11, HMGB1P29,
RFPL4A, MIR182, ISX, PLEK2, IL1R2, SP4, PROM1, EID3, NALF1, CDH13, TRANK1, PCDH1, SCHLAP1, YWHAQ, F11-AS1, PYDC2, NCAM1, SEPTIN3, RPL31P9, BMAL1, ADGRL4, MIR6774, CDK10, LOC101927616, ASCL1,
MYT1L-AS1, MAGEC2, GLT8D1, VN2R20P, PWWP2AP1, NDN, RNA5SP272, DPPA2P3, LAPTM4A, DOCK10, EIF3F, HIVEP1, NALF1-IT1, C6orf118, CPSF6, KAZN, HINT1, QKI, GPHN, PSMC1P3, NT5C2, PLSCR5, MIR548BA, RPL3P8, ZNF202,
SNCA, MRM2, SORCS3, LOC101927421, RPL21P93, CDH18, CHST11, MAD1L1, OR11L1, TGFA, RPL29P18, THOC1, RPL6P18, LINC02694, INSIG2, OTUD4P1, LINC01082, GMPR, OSMR, PREX1, SEMA3A, MYO10, KRT8P21, MYO18B, LARGE-AS1,
DCC, TENT2, LY86, RERE, FYB1, TMCO5B, DCLK2, RNA5SP459, EMB, SPTLC1P2, SCP2D1, LOC101927998, ATXN7L2, HNRNPA1P71, YWHAZP5, LUZP2, TAF5LP1, PLPPR4, DVL3, MIR4275, CDH8, TLE3, TSLIG3A, MIR4510, LIG4,
ADRA1D, CAP2, HSPE1P1, ANKRD50, ADGRD1, RPS26P30, MAF, OPA1-AS1, CYP1D1P, FHIT, LINC00222, TUBAP1, NLRP9, DGCR5, JKAMPP1, TRABD2B, CSE1L, ZSCAN31, SPSB4, HCN1, RPL6P25, CNIH4, PTPRU, TGFBR2, CYTH1,
PPP1R11, BTF3P9, NLK, IL12A-AS1, GALNT17, TUBB8P10, DMTF1, C11orf40, NRG1-IT3, TOMM20, MYL10, TRPS1, BHLHE41, BORCS7-ASMT, ZNF804A, CREB5, CAND1.11, MRPS36P2, RPL23AP22, POLR1H, LINC01250, CLEC17A, IMMP2L, RPS17P8, RNA5SP173,
TIAL1, PRDX4P2, ANO5, EHHADH-AS1, LOC102723706, KLHL29, RPL7P13, LINC00593, RAB9BP1, LINC01559, IL1R1, RPL21P119, MAFB, MIR320B2, ADCYAP1R1, SYNE1, ATXN8OS, CNTN6, MTND1P6, IFT88, CACNA2D1, LSM8, RNA5SP353, ST3GAL1, PPARGC1B,
MAML3, MIR4468, HGF, RPL7P6, HLA-DQA2, PWRN2, C12orf42, PTCHD1, ATP5MGP3, HAPLN1, LY86-AS1, APBB2, LOC101928964, SPATA20P1, CAPZA3, ISCA1P2, ITIH3, LOC101928491, DLEU1, SMARCA2, RNA5SP73, LOC158435, TRIM26, ZZEF1, RPL37P6,
EGFLAM, CCND2, TECRP2, MIR8062, GRIN2B, ANKS1B, CSTF3, GDNF-AS1, LSP1P3, VLDLR-AS1, HDAC4, CYCSP3, EN1, LYZL1, AUTS2, ATP5MK, TFAP2D, RNY4P16, DOCK4, PPP1R21, HSPA8P12, ZNF608, CNNM2, RPS17P12, ADTRP,
ERG, PER3P1, SYT4, SLC17A6, RPL23AP54, RNA5SP244, GRIK1, LINC01239, OR52I2, GRM8, TRIM58, LINC02393, PTPRG, ZCCHC14, BTF3P11, RASL11B, SLC6A15, MTPN, AS3MT, RSL24D1P7, GPR152, EXTL2P1, RPL7AP12, HSPD1P15, PLCB1,
FGF12, RASGEF1B, CBX8, HNRNPA1P46, MIR6720, ATP6V0E1P4, AK8, DGKG, LINC00707
